Organism: Candidozyma auris
Source: Gene Ontology annotations
Aspect: molecular function
Evidence codes: IEA electronic annotation

Genes annotated directly (1):
- CJI97_001833: enables, IEA

GO term: amidophosphoribosyltransferase activity
Catalysis of the reaction: 5-phospho-beta-D-ribosylamine + L-glutamate + diphosphate = 5-phospho-alpha-D-ribose 1-diphosphate + L-glutamine + H2O.
Identifier: GO:0004044
Parent terms: is a pentosyltransferase activity
